# ZIC3

Organism: Homo sapiens
Source: miEAA, NPInter mature

microRNAs (22):
hsa-miR-557 hsa-miR-302c-3p hsa-miR-1283 hsa-miR-4261 hsa-miR-548c-3p hsa-miR-129-2-3p hsa-miR-155-3p hsa-miR-1290 hsa-miR-24-2-5p hsa-miR-19a-3p hsa-miR-24-1-5p hsa-miR-507 hsa-miR-106a-3p hsa-miR-590-3p hsa-miR-19b-1-5p hsa-miR-2116-3p hsa-miR-205-3p hsa-miR-19b-2-5p hsa-miR-3145-3p hsa-miR-1279 hsa-miR-93-3p hsa-miR-450b-3p
